Organism: Homo sapiens
Source: ChEA3 tissue library, osteoblast
Content: genes co-expressed with the factor in samples of this tissue

Co-expressed genes (300):
RP1-59B16.1, AQP4, MTND2P8, NPM1P10, RPL23AP36, DPPA2, RP11-210H10__A.1, TUBB8P4, UGT2B27P, OR2T35, KCNJ16, GSTA9P, OR1D3P, PKP4P1, RP11-759A9.2, AC055733.1, OR4C48P, RP11-321E2.8, RP11-321E2.9, IGLV2-23, KRTAP10-12, CICP11, OR1E3, RP11-693I21.1, RPL19P18,
ZNF648, INSM2, SIGLEC22P, TEX47, RP11-583F24.3, OR5M13P, GSG1L2, PRSS29P, MTCO2P31, CTD-2396E7.7, LL22NC03-88E1.17, FRG2IP, OR4C7P, RP11-3K16.1, RP11-639F1.2, PRAP1, OR7A15P, RAB28P1, RP11-690D19.1, OR7E145P, HMX2, IL23R, FAM30B, ADAM2, IGLV6-57,
MARK2P5, UBE2WP1, REM2, RP11-98P2.1, RP11-158I3.1, SSX2, OR4F15, BCL9P1, TMPRSS11E, CETN1, CYP4F44P, RP11-515C16.1, UGT2B28, GOLGA5P1, RP11-630H24.3, MTCO3P20, SOX14, AF228730.5, DHFRP2, RP11-399L7.3, RP11-463J7.3, RPSAP65, AC009892.2, AC079907.1, AC138623.1,
RBMY1F, RP11-104D21.2, RP11-10F11.3, RP11-191L9.5, RP11-393B14.2, RP11-488I4.2, RP11-812E19.13, ELOCP12, ELOCP6, TRBV7-7, VN1R65P, BCRP6, DUXAP3, KRT18P43, RP11-507F16.1, TRAPPC2P7, CTB-49A3.1, FLT1P1, HMGN2P22, LOC401913, MED13P1, MTND1P17, OR4A21P, RHAG, RP11-12N13.2,
RP11-368M16.8, RP11-424I3.1, RPL12P5, RP11-496B10.1, OSBPL9P4, TRAJ42, AC009541.1, OR51A8P, ZNF965P, TRAJ16, RPL7P1, IGHV1-3, GU182352.1, OR4A5, MTCYBP29, RBMY1J, RP11-427E4.1, RP11-107P7.6, GUCA2B, RNF19BPY, OR6C64P, RP1-101K10.4, RP11-134L4.2, DEFB105A, RP1-249H1.3,
RPS23P6, RPS23P1, RP11-358D17.1, RP11-404F10.5, SNX18P23, BORCS7-ASMT, AC006326.3, AMMECR1LP1, AC073476.1, RP11-247I13.6, RP5-1128N12.2, KRT126P, AC004022.8, TAAR4P, FEM1AP3, RP11-229C3.4, KRTAP10-2, RP11-263C16.2, RP11-580P21.1, OR2AK2, CRYBA1, RP11-521C20.1, CTD-2037K23.1, CKS1BP7, OR2W5,
LGALS7, DNAJB5P1, DEFB118, OR7E156P, CTB-70D19.1, RP11-432M8.9, CTD-2014B16.1, RP11-33I11.3, RPL7P61, TEX13D, POTEM, RPA2P2, AC010412.1, AC022405.1, CTD-2290P7.1, TCEAL5, CH17-124M20.1, LCE1E, SERPINA2, RP3-344J20.3, RP11-218F4.2, RP11-3L10.3, HBA1, PRR23C, CTB-25J19.1,
RP11-169D4.3, SLC22A10, MTATP6P9, RP11-716D19.1, ACTR3BP2, GCNT1P5, B3GALT1, RP11-508N22.6, MLIP, DEFB4B, RP11-662I13.1, CFAP141, HNRNPH1P2, C19orf81, LYZL2, PNLIPRP2, SATL1, OTOP2, RP11-603J24.7, KRTAP4-4, RP11-633G11.1, RP11-10G12.1, TARM1, GAPDHP51, LGALS4,
SEMG2, LHX3, C7orf33, LUZP6, EPS8L3, RP11-134E15.2, OR4F17, RP11-398J16.1, APOC3, POU2F3, PRAMEF33, RP11-476I15.6, CTD-2651C21.3, AC007969.5, RP11-641C17.4, OLFM3, RPS3AP47, TRIM43B, OR1I1, RP11-270C12.3, RAB44, UGT1A10, OR7C2, RP11-549A6.1, SYCE1L,
MEIG1, MYT1, U82671.8, GPR149, LRRC26, RIDA, LRAT, NPM1P30, FAM24A, RP11-38C17.1, LMX1A, HMGN2P31, RP11-613M5.2, TRIM60, RP5-1055C14.6, AC138517.5, WNT10A, DNAJC19, RPS24P8, CLK3P2, CEACAMP9, ETF1P3, IL22RA2, IGLVIV-66-1, SNX18P14,
ZNF101P1, IGHD, AC006335.11, CALHM6, OTOL1, AC090498.1, PRYP3, TEX101, RP4-539M6.18, RPS27P15, PDE6C, MTND2P12, RP11-123C21.1, SMARCE1P3, RP11-1016B18.1, ACYP1, SS18L2, AF013593.1, SPDYE4, MED30, CTD-2062F14.2, MRPL15P1, TOPAZ1, CHCHD4P4, GKAP1,
TSGA13, KRT18P50, RPSAP14, PIGFP2, LCE1C, CMC4, RP11-83J16.1, DSCR4, TPRKB, GNGT2, C2orf78, ADGRE1, RPSAP67, IFTAP, ARMCX7P, PRAMEF8, IGLV2-5, PRR23A, COA6, RP3-425P12.4, RPL31P49, DRD5, MSMB, ATP5MC1P4, RP11-44M6.3

Transcription factor: OLIG3 (oligodendrocyte transcription factor 3)
